Disease: autosomal recessive spinocerebellar ataxia 30
Species: Saccharomyces cerevisiae S288C
Database: Alliance of Genome Resources disease annotations
Description: An autosomal recessive cerebellar ataxia characterized by childhood-onset global developmental delay with variably impaired intellectual development, motor dysfunction, and cerebellar ataxia that has material basis in homozygous mutation in the PITRM1 gene on chromosome 10p15.
Identifier: DOID:0070411
Synonyms: PITRM1-RELATED CONDITION; SCAR30
Parent terms: is a autosomal recessive cerebellar ataxia
Evidence codes: IEA electronic annotation

Associated genes (1):
- CYM1 (pitrilysin family metalloprotease): implicated via orthology, IEA based on PITRM1 (Hsa)
